Set: indirubin deriv. 7a CTD 00004285
Species: Homo sapiens
Database: Enrichr library DSigDB
Set type: genes related to a drug: targets, kinase assay hits, perturbation signatures and literature links
Resource: http://tanlab.ucdenver.edu/DSigDB/DSigDBv1.0/

Genes (46):
- ABCC4 (ATP binding cassette subfamily C member 4 (PEL blood group))
- MPHOSPH8 (M-phase phosphoprotein 8)
- SMN1 (survival of motor neuron 1, telomeric)
- PMAIP1 (phorbol-12-myristate-13-acetate-induced protein 1)
- ABCB1 (ATP binding cassette subfamily B member 1)
- AIFM1 (apoptosis inducing factor mitochondria associated 1)
- MTOR (mechanistic target of rapamycin kinase)
- YES1 (YES proto-oncogene 1, Src family tyrosine kinase)
- DIABLO (diablo IAP-binding mitochondrial protein)
- NPC1 (NPC intracellular cholesterol transporter 1)
- GSK3B (glycogen synthase kinase 3 beta)
- ARSA (arylsulfatase A)
- THPO (thrombopoietin)
- RAB9A (RAB9A, member RAS oncogene family)
- PAK6 (p21 (RAC1) activated kinase 6)
- IL6 (interleukin 6)
- PAK5 (p21 (RAC1) activated kinase 5)
- PKM (pyruvate kinase M1/2)
- ABCG2 (ATP binding cassette subfamily G member 2 (JR blood group))
- PTGES (prostaglandin E synthase)
- EPHX2 (epoxide hydrolase 2)
- EHMT2 (euchromatic histone lysine methyltransferase 2)
- NFE2L2 (NFE2 like bZIP transcription factor 2)
- CCND1 (cyclin D1)
- TNF (tumor necrosis factor)
- SMN2 (survival of motor neuron 2, centromeric)
- ABCC2 (ATP binding cassette subfamily C member 2)
- MCL1 (MCL1 apoptosis regulator, BCL2 family member)
- PRKN (parkin RBR E3 ubiquitin protein ligase)
- MAP3K5 (mitogen-activated protein kinase kinase kinase 5)
- RECQL (RecQ like helicase)
- MAPK1 (mitogen-activated protein kinase 1)
- CTNNB1 (catenin beta 1)
- CBX1 (chromobox 1)
- KDM4A (lysine demethylase 4A)
- TP53 (tumor protein p53)
- ATAD5 (ATPase family AAA domain containing 5)
- BAZ2B (bromodomain adjacent to zinc finger domain 2B)
- USP2 (ubiquitin specific peptidase 2)
- ALOX5 (arachidonate 5-lipoxygenase)
- CYP3A4 (cytochrome P450 family 3 subfamily A member 4)
- MAPT (microtubule associated protein tau)
- SENP7 (SUMO specific peptidase 7)
- DHFR (dihydrofolate reductase)
- SLK (STE20 like kinase)
- CSNK1G1 (casein kinase 1 gamma 1)
